hereditary sensory and autonomic neuropathy type 9
Danio rerio, Alliance of Genome Resources disease annotations

A hereditary sensory and autonomic neuropathy characterized by global developmental delay, intellectual disability, hypotonia, dysarthria, abnormal gait, hyporeflexia, and central hypoventilation or apnea that has material basis in homozygous or compound heterozygous mutation in the TECPR2 gene on chromosome 14q32. Additional symptoms due to peripheral neuropathy or autonomic dysfunction are more variable.

Identifier: DOID:0110801
Synonyms: autosomal recessive spastic paraplegia 49; autosomal recessive spastic paraplegia type 49; hereditary sensory and autonomic neuropathy type IX; hereditary sensory and autonomic neuropathy type IX, with developmental delay; hereditary spastic paraplegia 49; HSAN9
Parent terms: is a hereditary sensory and autonomic neuropathy; is a autosomal recessive disease; is a hereditary spastic paraplegia
Evidence codes: IEA electronic annotation

Associated genes (1):
- tecpr2 (tectonin beta-propeller repeat containing 2): implicated via orthology, IEA based on TECPR2 (Hsa)
